Organism: Homo sapiens
Source: ChEA3 tissue library, brain
Content: genes co-expressed with the factor in samples of this tissue

Co-expressed genes (300):
TAS2R42, SRIP2, SPMIP7, RP11-385J1.3, FOXN1, RPL12, VPS4B, NFYAP1, EEF1B2, RPS25, RPL19, SERBP1, DEK, RPS20, PABPC1, SNRPD3, RPL10A, RPL17-C18orf32, RPS13, RSL1D1, HMGB1P5, RPL23, NPM1, SRSF7, ZNF90,
SUMO2, RPL35, HNRNPA1, MDK, RPL36, LSM6, SNRPD1, BTF3, SKP2, PTMA, AC000081.2, RACK1, RPL23A, NACA4P, RAN, RPL27, TOMM5, RP11-691N7.6, RPS23, RPL13A, SSB, ANP32B, RBMX, IGF2BP1, RPS16,
RPS8, RPS6, UBE2I, AC016739.2, ZFP36L1, RP5-994D16.11, CTB-63M22.1, NAP1L1, CMTM7, RPL17, NME2, RANBP1, RPLP0P2, NACA, RTRAF, NASP, RPLP1, CENPU, GATC, ANAPC11, IGDCC3, PA2G4, RPSA, SNRPF, RPS21,
RPL22L1, RPS3, FKBP3, RPL14, ANKRD19P, RPL32, NUCLEOLIN, TRMT112, CCT6A, RPS14, RPL13, RPS26, RPL7A, HES5, RPL35A, RPS17, RPL11, TMA7, H3-3A, MRPL57, RPS19, FAU, LRRC75A, RPS5, CD200R1L,
RP11-69L16.3, SNRPC, RPS2, HINT1, UBE2T, TKT, TRA2B, EIF3H, MYO1A, RP3-476K8.4, RPL36A, SMARCC1, RPL3P4, CMTM3, HMGN1, CBX3, NAP1L1P3, TAF7, SLC25A3, RPL6, RPS28, TYMS, OSBPL11, SRSF9, GTF3C6,
SALL4, HSPD1, RPL18, NOP53, RPL30, TMEM14C, TMEM14B, NME4, RPS4X, RPL27A, H2AC20, RCN1, HNRNPM, MAD2L1, RP11-36C20.1, HNRNPD, CRABP2, GADD45GIP1, TXNDC17, RPL5, SF3B6, PRDX4, RP11-739N20.3, POU2F1, RPS10,
RPL38, BRD7, RPS15, GCSH, UXT, RPL12P38, RPL24, NAP1L1P1, CENPH, RPL18A, GMNN, RPL31, EIF3M, RPLP0, SELENOH, SNRPB, HELLS, EIF5AL1, APRT, C1QBP, TIMM9P3, SOX3, DUT, RPL22, TMEM258,
PDCD5, RP11-452G18.2, RP1-223D17.1, NDUFB4, H2AC18, TEDC2, DNAJC19, PCBP2, RPL13AP3, PTMAP2, AC018738.2, HNRNPA2B1, MCMDC2, HMGN3, COX7C, ATP5ME, TIMM13, RPL36AL, RPS18, NOL7, SNF8, AC007274.2, COTL1P2, C11orf58, RPL37,
LSM4, TARS1, HNRNPR, AC097499.2, NUDT5, PIN4, GNG5, AC004866.3, RAB9AP5, TIMM9, PHB1P14, RP11-265D20.1, RPL37A, RP11-762N20.1, OR5H5P, TUBB4BP1, RPL15, MTCYBP31, IGKV6D-41, RP4-785J1.1, PSMA6P3, NTF6B, IGHV3-32, OR2AO1P, GU182351.6,
GPM6BP1, GPM6BP2, PCNA, RP11-586D5.3, RP11-345J4.5, AC024361.1, CTC-369M3.1, GGH, RP11-470B22.1, RP4-581O6.1, RP11-397K18.1, KRT18P45, RP11-164O23.5, NDUFB6, GTF2IP22, RPLP2, RP11-489M13.2, CTD-2369P2.12, RP11-317O24.3, RARRES2P8, RP4-663N10.3, RP11-111E14.2, NAMPTP3, RP11-536C10.17, RP11-38O23.7,
TRAV35, PRRC2CP1, OR2A41P, RP11-61D1.2, RP11-567B20.1, RPL35AP4, KRTAP4-2, IGHV7-34-1, RP4-630C24.1, MTND6P11, RP11-433B3.1, AB019438.66, RP11-450H5.4, CT47A10, CT47A2, CT47A3, CT47A4, CT47A5, CT47A8, CT47A9, RPS12, HNRNPA3P6, DBET, AC126407.1, AC098817.5,
IGHVII-43-1D, MTND3P3, SNRPGP7, RP11-192B18.1, OR5AL2P, KRTAP10-13P, RP11-552J9.13, RPL23AP54, MOB1AP1, TRAPPC2P5, MGAT2P1, CTD-3051L14.14, IGLVVI-22-1, KRTAP2-4, RFPL4AP5, YAP1P2, RP11-379I19.2, RP11-20E23.1, RP11-790I12.4, RP11-290L1.7, IGHV3-37, NANOGP3, AC074033.1, RP13-324D24.1, CSTB

Transcription factor: ATF1 (activating transcription factor 1)
